# GATA2 (GATA binding protein 2)

Organism: Homo sapiens
Source: ChEA3, ReMap ChIP-seq library
Content: genes near the strongest ChIP-seq peaks of the factor, merged over experiments

Putative targets (1452):
MT-ND4L, MT-TR, MT-ND4, MT-ND3, MT-TG, MT-CO3, MT-TH, MT-TS2, MT-TL2, MT-ATP6, MT-ND5, MT-ATP8, MT-TK, MT-CO2, MT-TD, MT-TS1, MT-CO1, MT-TY, MT-TC, MT-TN, MT-TA, MT-TW, MT-ND2, MT-TM, MT-TQ,
MT-TI, MT-ND6, MT-TE, MT-CYB, MT-ND1, MT-TL1, MT-TT, MT-TP, MT-RNR2, MT-TV, MT-RNR1, MT-TF, H2BC7, H2AC7, H4C5, H3C4, MALAT1, RNU7-107P, H4C4, HES1, RN7SL215P, RNU7-195P, H2BC8, H2AC8, IRF2BP2,
EHF, TXNIP, HJV, BTG2, BTG2-DT, DDIT4-AS1, C1orf116, AFF1, DDIT4, PFKFB2, RNU6-560P, HERC3, LINC01094, FOXO3, ABHD2, CAP1, CLCN3, NEK1, LINC02288, PRKAR2B, HNRNPL, PLD1, STOM, RNU6-487P, H3C6,
RASSF3, CD55, RNU6-128P, H2BC6, TRAF4, FLNB, EFNA1, ZMYND8, TENT5C, PTP4A2, RNU6-1008P, CFAP45, MIR4259, MIR548C, ADD3, CPEB4, TLCD5, ANG, RNASE4, TBPL1, RNU6-450P, SLC50A1, SGMS1-AS1, ELL2, ARHGEF12,
SGMS1, TAGLN2, MIR5188, ARRB1, MIR5189, TM9SF3, UBC, ELF3-AS1, FOS, CYB561, CHRM3-AS2, TLCD1, DLGAP1-AS2, USP3, DLGAP1-AS1, NEAT1, IRF2BPL, BTBD19, ELF3, DYNLT4, H2AC6, MYH9, H2BC4, MBOAT4, DCTN6,
RNA5SP44, NEK8, LINC01004, RNA5SP429, ZNF217, XXYLT1-AS2, RNU7-55P, RCSD1, RN7SL36P, SLC2A1-DT, SLC2A1, TM7SF2, KMT2E, BORCS6, RN7SKP244, KMT2E-AS1, KAT2B, LINC01962, ZMIZ1, MIR21, SEPTIN1, MIR326, ABCC5-AS1, H2BC5, RN7SL237P,
MIR6740, CSRP1, TRIM7, PLK3, DPM3, STON2, ZMIZ1-AS1, ZFPM1, SNORD4B, LINC00880, HMBS, SNORD42A, PPM1H, ADD3-AS1, HBS1L, ZNHIT2, LINC01353, CHASERR, H2BC12, AMPD3, F11R, CDH1, H2AC12, AHNAK, PNP,
LGALS8, H2AX, TNFSF10, SNORD4A, EFNA3, MIR3143, MAT2A, CCNL1, MIR612, NAIF1, SLC25A25, PIP4P1, ARID1A, DUSP10, NHSL3, ANGPT2, ECH1, H1-4, RPS10P7, HDGF, MIR4687, JARID2-AS1, DENND4A, H4C9, SCGN,
TMEM107, CTR9, THRAP3, SNORD118, ABALON, GADD45A, YOD1, KLF6, PRR34, MIRLET7BHG, STIM1, PRR34-AS1, LINC02099, AURKB, POU2F1, ANKRD40, GLRX2, HSPB1, LINC00589, SERP2, MRPL49, ADM, NVL, RNU6-927P, SNORD42B,
FAU, SERPINB6, ZNF48, LINC01354, SH2D4A, KRABD2, PER1, EFNA4, LINC01011, RNU5E-6P, NQO2, MIR3137, RN7SL174P, FAM20B, PRRC2B, ATP8B1, LINC00881, CHD2, SMAD7, DCAF6, MIR1260B, JARID2, LGALS8-AS1, PTK2B, ASPH,
MIR4470, YPEL2, MAST4-AS1, CHPT1, TRIM35, RNU6-1138P, MPC2, VAMP2, LINC02289, UGCG, RPL23A, ERRFI1, ZBTB16, SLC45A3, MIR3175, LINC00184, MIR6747, LINC01977, NCOA7-AS1, IER5, APEX1, FAM184A, MAML2, ZNF771, OSGEP,
LUADT1, C2CD2L, RPL26, RSAD2, H2AC11, TM4SF1, CMPK2, AHCYL1, HMGN4, TM4SF1-AS1, FAM174B, IRF6, ST3GAL1, TMEM212, H2BC11, HEXIM1, CCT6B, DAPK1, MYLK4, RNF24, PIGC, MLXIP, RAD23A, RAB34, LINC02038,
CXCL2, LIG3, MIR6883, TMEM245, ELOVL5, ERI1, MIR4505, ARL4A, MIR6515, GATA2, CALR, GATA2-AS1, DEGS1, RNF145, TLE3, BCL2L1, PRCC, TBC1D30, KLHL23, ERN1, LINC01132, PHOSPHO2, ADRB2, CFAP210, EEF1G,
AMN1, PIPOX, TSPAN5, MIR29B2, CEBPE, RNF130, SNHG30, MIR561, METTL27, MIR5684, AGBL5-AS1, ABCC5, CYB5D1, LINC00899, ZDHHC7, NFE2, MAPKAPK2, RHOBTB3, REPS1, COPZ1, HIVEP1, C6orf132, RHOB, RAP1B, MIR29C,
RNF10, DLD, RNA5SP209, COQ5, IQGAP2, H3C10, MIR4729, ARL6IP5, GRHL1, RNU6-952P, FARSA, H2AC13, TMED10, H2BC13, H4C2, LUC7L3, RNA5SP146, PHF12, MYL11, C1S, ZRANB1, JUNB, H2AC14, PHB2, EMG1,
H2BC14, MIR141, MIR200C, MLF2, TP53INP1, MIR200CHG, SCMH1, SCARNA12, TMEM88, GARIN4, SNORD7, NSMAF, H3C2, PTMS, RAPGEF5, FARSA-AS1, VPS11, CDH26, STEAP2-AS1, TBC1D10B, RNU6-1153P, RPL27, KIAA0513, SYCE2, MIR5695,
PPOX, LRP11, PDIK1L, UAP1, LAG3, EZR-AS1, XBP1, GDF15, THRB, HEXIM2, RHOG, MIR4660, LINC02029, MIR6751, H2AC4, NCOA4, MIR6125, USP15, GRHL2, GADD45GIP1, DHCR24, VAMP5, TRIM41, BIRC3, RNU6-471P,
PDCD4, H4C11, THRB-AS1, SGPL1, EZR, MIR4638, WWP1, LINC00324, IGSF9, PSAP, AP2B1, GALNT3, MBNL1-AS1, SDC4, PDCD4-AS1, SCYL3, WRNIP1, MIR3165, CXXC5-AS1, CHCT1, SRD5A3, CFAP69, MIR6132, IFI35, LRTOMT,
RNU7-54P, PIM1, MIR4714, PEX12, TAOK3, HNRNPA1, MYL12A, CBX5, NUMA1, USP47, RN7SL30P, MTHFS, TRIT1, STXBP5, ANK3, MIR1293, SCYL1, RANBP9, B4GALT3, DRC10, DNAJB1, ITGB1-DT, STXBP5-AS1, MIR639, CAPZA2,
SBF2, OLMALINC, TPCN1, LEPROTL1, NCOA7, AGBL5, SLC48A1, MTHFD2L, SNORA74B, RINL, SP3, RNU6-608P, CDC73, SNHG25, GGCX, VAMP8, SNORD104, ACVRL1, CXXC5, ZNF692, ADAM15, MRPL24, SLFN14, LINC00886, PEDS1-UBE2V1,
SCARB1, SNORA50C, PEDS1, USP21, CCDC186, MIR2110, NAGLU, ACSL1, GMFB, MIR620, CMSS1, REPIN1, ADAR, MIR378H, TDRD1, MED13L, ZP1, MRPL35, ALAS1, PPP1R15A, H1-3, LINC01220, IL6ST, ZNF775, DPAGT1,
H1-6, LINC01619, SLC38A2, HERC1, DAND5, UTP25, RHOH, H4C12, WSB1, MIR4522, RNU7-45P, HES7, H4C1, ZNF609, BTG1, POLR3GL, RETREG3, DHRS13, DHRS7, C20orf144, PLEKHF2, ANKRD34A, IMMT, MIOS, ST7-AS2,
RN7SL126P, LINC02160, TUBG1, ELK4, RN7SL431P, CITED2, SHC1, BACH1, ABCC4, RNA5SP324, UBA3, CKS1B, NUMB, CNOT7, PRPF19, LINC00958, TRAM2-AS1, BHLHE40-AS1, TRAM2, RNU6-344P, LINC00189, VPS37A, SMAD3, RNU6-223P, SDF2L1,
RN7SL380P, MYC, RN7SL392P, ASAH1, MIR4258, SYVN1, GULP1, MIR629, H3C1, RNU6-653P, PTGDR2, SALRNA1, MAML3, PGC, AGBL5-IT1, LIFR, MYB, ACTL10, MIR5581, ZC3HAV1, ITPRIP, ERP44, SPATA46, DOP1B, PIK3C2B,
BCAP29, DENND1B, ST6GAL1, TSTD1, MYL12B, GNAQ, MIR3189, CBX8, INVS, LINC00837, AP2S1, ATP1B1, INSIG1, RBL2, PLEKHA4, PTPN6, H4C3, CA12, RNU7-1, MIR4779, MIR190B, TMEM123, TMEM59, TCEANC2, RNU7-169P,
TMEM214, RNF19B, LINC01641, TSEN15, PRKAA1, PELP1, SEMA4B, MIR4781, RAPGEF3, BHLHE40, LINC02912, H4C8, C12orf57, UBE2V1, RNF222, PTPN21, ALOXE3, IFNGR1, ANKRD61, CFLAR, ZFAT, RN7SL563P, RNU6-392P, RNF181, CD4,
MRPL58, RNU7-94P, NRP1, LINC01348, MIR6732, PRDM1, RN7SL346P, DUSP12, TPM3, LINC02489, DUSP6, LINC01762, TFPI, LBR, SACK1A, CCDC116, DUSP1, YDJC, TXNDC2, CASC11, C12orf75, SUDS3, COG1, LRBA, MIR4706,
RNU6-362P, ADCY10, TNRC18, GUCA1A, CCDC86, KAT6B, SHLD1, PTPRB, VIM, EEF2K, MDM4, PHTF2, TMEM60, KCTD2, TES, RNA5SP483, ADGRG6, ATP11B, CD2AP, APPL2, SNX21, TNNC2, EPB41, ATP6V0E1, TRDMT1,
MRFAP1L1, ATF6, RNU4-47P, CYSRT1, TECR, GAB2, RNPEP, DCST1-AS1, H2BC15, ENDOD1, ARHGAP26-IT1, KLK2, HEMGN, LRIG2, HEPACAM2, SLC43A1, SLC3A2, GALNT12, SNHG1, RNF208, PROCA1, OR6S1, KSR1, LYN, VIM-AS1,
SNORD25, RAB4A, HSD17B1, H2BC3, PITPNC1, H1-1, PDE6A, SNORD26, RNF224, SNORD27, ASIC4, SNORD28, PRDX2, LINC00970, SNORD30, SNORD22, LMOD3, NUDT9, CENPN, RNU4-18P, RPS6KC1, FLAD1, ARRB2, RNU1-108P, FLOT2,
MIR8066, COLGALT2, PXN, MBNL1, POGLUT3, LINC01344, LINC01273, CFLAR-AS1, HOXA5, CATSPERH, CISH, RNU6-152P, SNORA80D, MSMB, H2AC15, RASSF10, USP24, RN7SL2, VPS51, ATG5, DSTN, SPMIP3, CREG1, TIPARP-AS1, SLC2A12,
MAPKAPK3, SNORA59A, TAFA2, ZEB2-AS1, SLC20A1, RNU7-38P, RNU6-920P, LINC02308, ISOC1, CBX4, INKA2-AS1, TUT1, GCDH, RNU6-1093P, RNU5E-1, LINC00656, RNU5E-4P, MRPS23, H3C3, USF1, HOXA6, SUCO, BFSP1, THYN1, LINC01090,
PIEZO1, ACAD8, WDR74, RNU2-2, TRIM33, KTN1-AS1, LINC02122, LINC00592, IVNS1ABP, PYGO2, S100P, SNORA80C, TMBIM1, SS18L2, LINC02874, CCDC9B, RN7SL75P, SLC34A3, RNU6-742P, LIN54, LEO1, UFC1, KLF1, PLCD3, DNAJC5B,
SESN2, PKM, JTB, CALM2, NFIA-AS1, ADK, AP3M1, TIPARP, POM121L2, BEST2, MIR3139, PRKAB1, TARBP1, LONRF1, SLAMF9, SORL1, SLC19A2, LXN, TPM1-AS, NECAB3, MIR4654, CAPZB, C1orf74, PPARD, FAM53B-AS1,
RUNDC1, EIF2AK3, MTNAP1, ZC3H14, TRGJP1, LGALS3, PTGES3L-AARSD1, NCAPH, ACVR1B, LINC02568, CREB3L1, HOXA3, PTGES3L, SPATA9, RN7SKP69, SDE2, CUBN, ATG12, TTC13, ACOT8, USP25, ARV1, TUSC8, DDX20, RNU1-52P,
HYOU1, AP3S1, NDEL1, MIR4633, RNF43, IL6R-AS1, TRGJP, EPB41L4B, BEST4, ZSWIM3, BLOC1S4, FADS1, BAMBI, PPP1R15B, MIR3679, RN7SL329P, NDUFS2, PROCR, PDLIM5, NUP210L, RAB13, PHGR1, ACBD4, ZC3H12A, OST4,
KIF13B, ANXA4, PDE12, LITATS1, KLK3, AAK1, ANXA1, CDK17, CARINH, LINC01517, NKIRAS1, MIR548S, LINC02389, P2RX4, CBR3-AS1, SNORD127, ZEB2, SARAF, ADARB1, LSM11, RAMP2-AS1, PLCB1, EDRF1, SLC11A2, PCED1B-AS1,
RNVU1-34, CRADD, FOXO1, CHIT1, RNF187, CDC42EP4, KIAA0087, VPS50, MIR6869, FKBP1A, NR1D2, IPO11, TSPAN15, DIMT1, DICER1-AS1, RNU6-194P, ZNF787, FBXO38, MIR3128, RN7SL16P, ARIH2OS, MIR1205, COX4I2, PLEKHA6, MYB-AS1,
LIMCH1, SRP9, HCG11, FNBP1, MIR4422HG, UQCC3, KRABD1, ABHD11, DICER1, SNORA71E, NAALADL2-AS3, GABARAP, PPP2R2A, CRPPA, PFDN1, ADAMTS4, WEE1, ELL, SNORA60, RNA5SP239, STRN, MIR2277, TUBG2, IL6R, ST8SIA6,
PPM1A, GLRX5, ARMC8, ARIH2, LIX1L, HSP90AB1, SCARNA13, CAPRIN2, TXNDC15, PHF23, CFAP97, MARCKS, ACER3, GPRC5A, MIR7849, SNHG11, LINC02481, CACUL1, RAMP2, LBHD1, SLC39A8, RN7SL466P, HSBP1L1, LINC01412, SMAD5-AS1,
KCNK1, TMEM109, ABCC11, ATL1, FILIP1L, ST7, CXADR, DNASE2, ARMC5, USP39, L2HGDH, ZNF410, MYBPHL, WDR6, APLP2, TRMO, MIR101-2, ISG20L2, ERAP2, MRPL9, RPL15, ASF1A, KRT2, MGAT4A, SC5D,
RNASE11, ESYT1, ZC3H10, DMAC2L, TMEM150A, RN7SL735P, C19orf33, LINC00870, SNHG10, PCBD2, CEBPA, SNX25, C1orf226, KDM6B, LINC01549, AGFG1, TCP11L2, SNORA57, SLC25A37, ZNF837, SMAD5, CSKMT, SLC7A11, METTL25B, ABCB11,
YPEL5, C11orf98, NPR2, OAZ3, CEBPA-DT, ST7-OT4, RALA, EDEM3, ERICD, AGO2, CGRRF1, MIR3150BHG, PDIA5, NEDD4L, RPS5, MIR301B, GALNT7, PRRT3-AS1, MIR4754, BMF-AS1, PPP1R3D, RPL41, GTPBP1, MIR648, MIR3150B,
MIR151B, E2F3-IT1, CNBP, SNORD3J, HOXA7, ACTB, ADD1, CNOT8, TRGV11, CLK3, MIR342, MBOAT2, SLC29A1, HOXA4, MIR1908, VAPA, TRGJ1, LEKR1, ATN1, TUBB4B, DVL2, OGDH, MIR1255A, MIR130B, PPP1R14D,
ST7-AS1, CAPN2, MIR223, ALDH2, ZNF688, FLCN, RNY3P11, ARF6, FBXL18, DYRK1A, TRA2B, IFIT1B, ATG9B, PTS, RPS27, SLC39A1, RN7SL153P, MINDY3, LINC02541, CPED1, HILPDA, GLYR1, LATS1, CREB3L4, KLF3-AS1,
PRRT3, GPR137, SLC26A2, SERP1, RNU6-615P, MKRN1, RNU6-502P, LUZP6, CRYZL1, NAALADL2-AS2, ATP2B1-AS1, SLC66A2, RFESD, ZPLD1, KLF3, SELENOT, RN7SL820P, DRAIC, ATP2B1, MIR3193, DDX41, ITSN1, CD82, RNVU1-6, C2CD2,
LYRM7, RNA5SP392, UBN1, TFEB, IL1R1, HOXA-AS3, SNORD19, BICDL3P, GP1BB, SNORD125, ARID3B, LMTK2, RNA5SP66, ADGRF3, SERTAD3, IL17RC, PPP3CA, ERO1A, DPP9, MYLIP, PBRM1, PALS1, VANGL1, NDFIP1, HINT1,
ABLIM3, RN7SL573P, MBD4, GNA12, SNORA70E, THAP2, HNRNPF, FAM47E, LINC01993, LINC02265, IFT122, HGD, SCARB2, ATXN1, FBXO28, LINC02332, VPS25, ABCB8, MGAT5, HSPA4, RD3, RNU6-1301P, C1orf21, MRPS15, EGLN1,
ACKR2, NADK2, RUFY3, EZH1, GRAMD2B, VEZF1, EPAS1, HIGD1A, SNORD19B, CYB5A, JUN, SNORA70H, SNAP23, NOS3, RAB11FIP1, MIR4659A, ZFC3H1, SELENOP, LENEP, RNU6-784P, KANSL1L, COLCA1, ELMO3, COASY, LINC01719,
SLC1A5, ZNF106, SNX5, MGME1, CAMSAP2, BAG3, H4C6, GNA13, RNASEH2A, TMEM78, MIR4789, WIPI1, CCM2, DISP2, VPS37B, RNU6-520P, JUN-DT, JOSD1, CIPC, RN7SL128P, FBXW8, TMEM11, TP53BP2, CPT1A, IL17RE,
HSPA9, ATP5IF1, RN7SL418P, GNB1, PSMD12, UNC5B-AS1, RNU6-483P, CCDC85C, RNU6-950P, DNAH12, CHD3, TBC1D14, RN7SL265P, UBE2C, MBOAT1, NFIL3, CTXN3, PYGL, CHPF2, MLEC, ITPR1, TRGC1, GSR, CCDC162P, MORC3,
EMILIN1, HSDL2-AS1, GNG12-AS1, STK39, SLC9A2, SEL1L, SNORD69, RNU6-882P, NAA38, MIR548A2, SELL, SLC40A1, HDHD3, PBXIP1, CTNND1, ITPR1-DT, VCF1, NFKBIZ, TMCC2, RBM18, E2F4, MIR17HG, MIR425, MRRF, EEIG1,
ID1, DCP2, BHLHE41, U2SURP, KRT7, SIDT2, RAB30, HINT3, GNG12, PTPRJ-AS1, SPRED2, NDUFAF3, RAB30-DT, MIR4466, PAQR9, EFCAB14, FAXDC2, ANKH, DUSP16, LNPEP, KIAA1958, RDH11, CLDN10-AS1, CKAP4, RNU6-549P,
UBXN1, RARRES2, ANKS6, PIM2, GUCY1A1, PSMC6, PLPPR2, YWHAQ, RNU11, ABCB10, MIR191, TUSC2, MIR328, RNU6-588P, CCSER2, MAX, ETS2, LINC00520, RASSF1-AS1, NEK7, GCHFR, MIA3, DOP1A, EXOC3L1, PAQR9-AS1,
DAD1, UTP3, RMDN3, CNST, LONP2, NAP1L1, UROD, MIR4639, TFB2M, CRELD1, TPM1, CERS6-AS1, ELP5, RN7SL277P, LINC00628, RNY1P16, SPOPL, MIR6843, PDZD8, SCARNA2, TOPORS, LINC01358, SSPN, NOSTRIN, GPR107,
GALNT10, THG1L, LAPTM4A, GNL3, MYMX, CMBL, VCL, MIR3173, ASIC1, AFDN, INAFM2, NSRP1, HECTD3, SLC39A6, RNF144B, ELP2, SLC7A13, UBE3D, TMEM116, SLC60A2, JAG1, SNORD17, JADE1, RNU4-50P, ERP29,
MIR29B2CHG, SLC30A4, NFIA-AS2, UNC119B, SAYSD1, MBLAC1, ARL15, AFDN-DT, ZNF652, LIPH, MROCKI, MIR671, PKIG, MIR6516, MIR1538, RN7SL607P, SCARNA16, TXNL1, DCAF7, MIR423, GET3, WDR7, NR1D1, RNA5SP78, FRMD8,
GRAMD2A, ZNF843, KRT19, PALMD, CLEC16A, PSRC1, PCMT1, NUP43, RNF225, CTDNEP1, TZMP1, STX3, ELOVL1, RN7SL851P, RNF34, TAF6, BIRC2, SSBP2, PHLDA3, MED8, PLEKHA8, LINC01333, SZT2, ANAPC5, E2F1,
PKN2, SUPT4H1
